# PD233166

Organism: Homo sapiens
Source: Probes & Drugs

Targets (8):
- APOBEC3A (apolipoprotein B mRNA editing enzyme catalytic subunit 3A): biochemical pActivity 4.67
- APOBEC3G (apolipoprotein B mRNA editing enzyme catalytic subunit 3G): biochemical pActivity 4.54
- CASP6 (caspase 6): biochemical pActivity 4.85
- ERVW-1 (endogenous retrovirus group W member 1, envelope): biochemical pActivity 5.3
- KMT2A (lysine methyltransferase 2A): biochemical pActivity 4.8
- MEN1 (menin 1): biochemical pActivity 4.8
- POLB (DNA polymerase beta): biochemical pActivity 4.7
- PTPN11 (protein tyrosine phosphatase non-receptor type 11): biochemical pActivity 5.05
